WRKY28 binding targets
Arabidopsis thaliana, Plant Cistrome DAP-seq (O'Malley et al. 2016)

Family: WRKY
Product: WRKY DNA-binding protein 28
GEO sample: GSM1925702
Assay: DAP-seq on PCR-amplified, unmethylated leaf genomic DNA
Peaks: 150
Target rule: peak summit from 1,000 bp upstream to 200 bp downstream of the gene start

Genes with a peak near their start (55):
AAE18 ACLA-1 AT1G05575 AT1G06790 AT1G30730 AT1G33900 AT1G51850 AT1G53366 AT1G53370 AT1G53633 AT1G59910 AT1G61353 AT1G67930 AT2G01010 AT2G01020 AT2G01021 AT2G01023 AT2G08986 AT2G16586 AT2G35910 AT2G45850 AT3G02790 AT3G06142 AT3G41979 AT4G15563
AT4G20770 AT4G20920 AT5G10340 AT5G18370 AT5G24040 AT5G24940 AT5G39770 AT5G40590 AT5G40595 AT5G44470 AT5G49555 AT5G59680 AT5G65166 ATCS ATSAC1B CK1 CLE43 CYP81D7 EDA36 HEMA2 LUL4 LYK5 NIP3;1 PPI2 PROT2
SAE2 SDH2-3 SYP111 WAKL4 WAKL5
